Joubert syndrome 22
Caenorhabditis elegans, Alliance of Genome Resources disease annotations

A Joubert syndrome that has material basis in homozygous mutation in the PDE6D gene on chromosome 2q37.

Identifier: DOID:0110991
Synonyms: JBTS22; PDE6D-RELATED CONDITION
Parent terms: is a Joubert syndrome
Evidence codes: IEA electronic annotation

Associated genes (1):
- pdl-1 (Phosphodiesterase delta-like protein): implicated via orthology, IEA based on PDE6D (Hsa)
